# ZNF549 (zinc finger protein 549)

Organism: Homo sapiens
Source: ChEA3 tissue library, colon
Content: genes co-expressed with the factor in samples of this tissue

Co-expressed genes (300):
ZNF571, ZNF470, ADCY2, ZNF891, SCAND2P, ZNF605, FRRS1L, ZNF154, STRC, ZNF383, ZNF382, RP11-455G16.1, AC016712.1, SEC14L6, C2orf92, SZT2, DMAC2L, PGBD4, ZNF419, KCNB1, OLA1P3, ZNF527, MAGI2, EYS, OR7D2,
PKD1L2, KLRD1, MTO1, AP4S1, NEK5, ZNF445, SSTR2, FAM228B, ZFP14, ZNF483, LRCH3, SRGAP1, CLN5, OPA3, SLC16A10, TTC7B, ACBD7, ZNF486, ST3GAL2, PARP15, RP5-1000K24.2, ZNF26, PCDHA4, AC008132.13, ZNF493,
ZNF765, CCDC122, ZSCAN30, CYP4F8, FGF13, ZNF611, TOGARAM2, LRIG2, KIR3DX1, SLC25A45, TRMT9B, SLITRK5, ZNF19, LDHAL6CP, RPS6KA5, ZC3H6, HTN1, ADAM32, ZNF675, YWHAQP5, ZNF101, WTIP, CSPG4P12, RP11-307A17.2, CCDC144A,
ZNF562, ZNF506, KIF6, TMEM116, EFCAB6, CA5B, CYP17A1, ZNF677, ZNF568, AS3MT, MCF2L2, CYB5R5, KYNU, SLC47A1, NPFFR1, GTF2IP7, ZNF626, XKR4, NFX1, CTD-2311M21.2, ZNF774, HNRNPA1P54, RP11-586D19.1, TPTE2P2, DENND2C,
CFLAR, ZNF850, ZNF542P, ZNF37BP, CFAP251, INTU, CYSLTR1, CPAMD8, PDE4DIP, USP8, WDPCP, TTC34, SLC7A14, RP11-111M22.2, ZNF726, OPRM1, ZNF225, POU5F2, FRK, MYO15A, ATP6V0A2, MYLK3, PLA2G2C, L3MBTL4, GALR1,
SLC35E3, MPV17L, P2RX5-TAX1BP3, TCAF2, SHISA9, ZKSCAN3, ZNF554, PLEKHA5, HTN3, TPTEP1, TSPAN10, CEACAM22P, CTD-2554C21.2, ZNF793, RILPL1, ZNF480, FTO, MORN3, ZNF788P, CDKL5, PUS7L, ZNF791, ASPA, FAM241A, TYW5,
GPLD1, SAG, UNC13C, TCTN1, KIAA2012, ZBTB8B, ZNF766, PDE11A, ARL10, CYP1A2, RP11-169L17.3, CA14, MGAT4C, SLC1A6, HELB, C1orf167, CFAP221, TMEM212, C2CD3, RP11-58E21.1, AC017081.1, AC017081.3, KIN, TEX9, STK33,
TMC2, ATXN3, CFAP74, CACNA1A, LLNLF-187D8.1, UNC80, KCNA7, TRIM56, ADGRD2, ANKRD20A19P, CCDC125, RP11-9J18.1, TCF23, ASB3, CSMD3, AC156455.2, ZNF583, ZDHHC15, SEPTIN14, MLANA, C2orf81, DRC8, AKR1B15, TMEM192, CNR2,
SCART1, GLIPR1L2, ZNF667, MPPED2, LCLAT1, AC110926.4, KLF8, NANOG, SCRG1, TNFRSF9, NOS2P3, SULT1C5P, SLC36A2, FAM221A, CFAP92, FAM227A, FBXL20, CCDC158, C8orf34, GADL1, RP11-624J6.2, RP11-386I23.1, ZNF426, NEGR1, ZC3H11D,
NTRK3, CCDC30, RP1-274L7.4, ZNF844, RPAP2, DNAL1, ZC3H12B, ERVW-1, SLC25A16, LIN28A, ZNF233, RP11-507M3.1, SPTLC3, TPH2, PPP5D1P, CFAP69, ORC4, CASP14, WHAMMP3, GYG2P1, ZFP82, ARHGAP22, AL023806.1, FAM153CP, TERB1,
ADAMTSL3, SCD5, SRD5A1, AP003068.18, ZFP42, SLC16A7, SFTPB, ZNF333, PCDHGA8, SVOP, ALPK1, KIAA1328, BEND2, CTC-539A10.7, PRDM5, AC009060.1, ZNF670-ZNF695, RNF115, CCL16, WDR31, GLB1L3, ZNF442, EPPIN, SRARP, SLC13A4,
PCDHA9, HTRA4, RNF125, ORAI2, GPR82, SLC2A11, SHISAL2A, ZNF264, SPATA6L, ANKRD20A5P, KCNG4, CCDC169, ZNF234, CACNB4, SLC26A8, FBXO15, CCDC144BP, ZNF347, SLFN12L, PTGIR, CORIN, IDO2, YIPF4, BSND, NME7
